microRNA set: PGAP3
Species: Homo sapiens
Database: miEAA, miRTarBase mature

microRNAs (3):
- hsa-miR-514b-5p
- hsa-miR-513c-5p
- hsa-miR-4311
